Organism: Schizosaccharomyces pombe
Source: PomBase single-locus phenotype annotations

Genes whose perturbation gives this phenotype (1):
- plb1 (lysophospholipase 1): plb1delta (deletion, microscopy) PMID:12715160

Phenotype: septation following abnormal chromosome segregation, with binucleate and anucleate compartment formation during cellular response to salt stress
An inviable phenotype observed in the vegetative growth phase of the life cycle in which a cell undergoes septation despite abnormal chromosome segregation, producing inviable daughter cells, and in which the septum forms in a position that partitions both nuclei into one compartment, when the cell is subject to salt stress. Cell separation may or may not be completed.
Identifier: FYPO:0003473
Synonyms: septation following abnormal chromosome segregation, with anucleate cell formation during cellular response to salt stress during vegetative growth; septation following abnormal chromosome segregation, with binucleate cell formation during cellular response to salt stress
Parent terms: is a monoseptate vegetative cell with binucleate and anucleate compartments
